# NADP binding

Organism: Gallus gallus
Source: Gene Ontology annotations
Aspect: molecular function
Evidence codes: IBA biological aspect of ancestor; IEA electronic annotation

Binding to nicotinamide-adenine dinucleotide phosphate, a coenzyme involved in many redox and biosynthetic reactions; binding may be to either the oxidized form, NADP+, or the reduced form, NADPH.

Genes annotated directly (4):
- DHFR (dihydrofolate reductase): enables, IEA; IBA
- DPYD (dihydropyrimidine dehydrogenase): enables, IBA
- NNT (nicotinamide nucleotide transhydrogenase): enables, IBA; IEA
- PGD (phosphogluconate dehydrogenase): enables, IEA; IBA

Genes annotated directly: enables, IEA (19):
- ASPDH (aspartate dehydrogenase domain containing)
- CAT (catalase)
- CRYM (crystallin mu)
- DM5L (dimethylaniline monooxygenase [N-oxide-forming] 5-like)
- FMO3 (flavin containing monooxygenase 3)
- FMO4 (flavin containing monooxygenase 4)
- GAPDH (glyceraldehyde-3-phosphate dehydrogenase)
- GLYR1 (glyoxylate reductase 1 homolog)
- GSR (glutathione-disulfide reductase)
- H6PD (hexose-6-phosphate dehydrogenase (glucose 1-dehydrogenase))
- HIBADH (3-hydroxyisobutyrate dehydrogenase)
- HMGCR (3-hydroxy-3-methylglutaryl-CoA reductase)
- LOC100857694 (flavin containing monooxygenase 5)
- LOC107051217 (glyceraldehyde-3-phosphate dehydrogenase-like)
- NDOR1 (NADPH dependent diflavin oxidoreductase 1)
- NOS1 (nitric oxide synthase 1)
- NOS2 (nitric oxide synthase 2)
- NOS3 (nitric oxide synthase 3)
- POR (cytochrome p450 oxidoreductase)

Further genes annotated to more specific terms (8):
LBR ME3 MTRR DECR1 GMDS KCNAB1 QDPR GRHPR

Identifier: GO:0050661
Synonyms: nicotinamide adenine dinucleotide phosphate binding
Parent terms: is a adenyl nucleotide binding
Child terms with annotated genes: NADP+ binding (2); NADPH binding (7)
